# SOX11 (SRY-box transcription factor 11)

Organism: Homo sapiens
Source: ChEA3 tissue library, other lower GI
Content: genes co-expressed with the factor in samples of this tissue

Co-expressed genes (300):
PCDH9, LRRN3, IL1RAPL1, FOXP2, HMGA2, KCNT2, KCNH7, PRSS35, FAT3, NFU1P2, TMEFF2, RP11-648L3.1, RPS15AP3, SH3GL3, HNRNPA1P29, SLC5A7, CTD-2265D6.2, IQCJ, ZEB2, RP11-160H12.3, ASCL1, CDH19, ATRNL1, PDE1A, RBMS3,
NRK, PLAG1, RP6-60B16.1, PDE5A, FAT4, SEMA3D, AC011155.1, LDHAL6DP, NXPH2, CNTN6, ZFHX4, LRRTM3, RPL23AP33, STOX2, H2BC3, CDK6, MEIS2, RBM17P3, VN1R76P, MTRNR2L11, MEST, GFRA1, RPL17P19, PKIA, TMEM225,
RBM17P2, SEPTIN14P12, SGO1P1, CDON, GPC6, DNAJA1P4, TMEM178B, FBN2, SNRPGP12, RP11-292B8.2, RP11-21G15.1, NDUFB4P2, RARB, ZNF521, NRXN1, H2AC21, ELAVL4, MYT1, RP11-491H9.3, PTGER3, ADGRL3, CNTNAP2, HADHAP1, CTB-164L20.1, HDAC1P1,
ADGRL2, PHLDB2, RANP2, MPDZ, DCX, CTB-56J15.1, CTNNA3, ANOS1, SLITRK6, RPS3AP42, FAUP2, CCDC88A, SCN7A, RP13-395E19.4, RP11-169K19.1, LIFR, PEG3, COLEC10, PTPRZ1, PEG10, RP11-777B9.1, ANK2, ZNF354B, BNC1, PGAM1P10,
CNTNAP3B, AC243790.1, ZNF804A, TET1, YY1P1, OR6M2P, RP11-119H12.4, SORCS3, HS6ST2, H2AC4, MAP1LC3P, CCND2, NOL4, MEOX2, PBX3, RP11-746P2.6, ADGRB3, RYR2, MESTP3, CHL1, H4C13, RP11-441M10.1, KLHL4, KIAA0408, ST6GALNAC3,
N4BP2, ZIK1, FAM47A, ANKRD50, PATE3, H4C6, PCDH18, IGF2BP1, CDH12, CGB8, CGB3, KNTC1, CGB5, CHRNA3, RP11-753G20.2, RAB3C, ASXL3, RP11-381E24.4, ASPM, GOT2P1, KISS1, RP11-311B14.1, ROBO2, FSTL5, WDR74,
AGKP1, RP11-351O1.3, TAGLN3, SEMA3A, PHOX2B, WNK3, PTPRD, SERPINE4P, TMOD2, TENM1, PDE1C, RP11-673D15.8, GAB1, RP11-466H18.1, GPR63, RTTN, RIMS3, SLITRK1, KCNQ5, TMEM131L, SYDE2, RP11-17G11.1, APC, MYO1B, GUCY1A1,
DLG2, SLC35F1, NUP155, RP11-777B9.5, GNB4, ZNF518B, MICOS10P4, MTND6P32, HS3ST5, PIEZO2, KIF5C, PRKG1, GUCY1B1, AC009474.1, PSG7, ZGRF1, SULT1E1, RP11-95P9.1, SGCD, HFM1, KIF15, RP11-209D20.2, GAS2, RP11-415D17.1, RBM17P1,
NEXMIF, GDF6, CAMK4, HAUS1P3, GPC3, OR2U2P, PDE3B, TMPO, ALK, LRRC17, RP11-87N24.1, ZNF536, PSMA6P1, RP1-62D2.4, USP17L18, ADGRV1, POU2F1, KCNH8, SERBP1P6, TRIM71, KITLG, NRG3, HINT2P1, MTND4LP9, OGN,
DRP2, AC005307.3, NWD2, RP11-713H12.2, MAP2, PGAP1, OR10G6, PHACTR2, RPL18AP14, BRCA2, CDK14, ACVR2B, RP11-677N16.1, RP11-479F13.1, CTD-2290P7.1, PGAM1P9, KLHL23, UNC13C, CLASP2, AC002429.4, ZDBF2, RBL1, LRRC55, IGF2BP3, RIMS1,
CXXC4, H2BC14, BRIP1, RP11-313C15.2, JAKMIP2, AMELX, LAMA4, CADM2, HHIP, RP11-5N19.3, AP000857.2, KNL1, DMD, CDY4P, ST8SIA3, H1-6, CAND1, SYT4, ZNF551, MTND1P6, EML4, RP11-256K9.1, RIF1, LIX1, CTD-2146O16.1,
NUDT19P4, AC136896.2, IGFBPL1, PDZRN4, LUZP2, RP11-556O9.3, RPL31P20, SCN9A, RO60, BMPR1A, FABP7P1, IFNB1, MSH6, LSM1P1, DCC, DPPA2P1, PYGO1, CBX5, ARHGAP19, CHRM3, KIF18A, SNRPGP1, GAS2L3, HNRNPCP6, AKAP6
